Organism: Homo sapiens
Source: GTRD 20.06 (part 1 of 6)
Method: at least one ChIP-seq meta-cluster of the factor in the promoter, -1000 to +100 bp from the transcription start site

Bound genes (17328):
A1CF, A2ML1, A2MP1, AAAS, AACS, AADAC, AADAT, AAGAB, AAK1, AAMDC, AAMP, AAR2, AARS2, AARSD1, AASDH, AASDHPPT, AASS, AATF, ABALON, ABAT, ABCA15P, ABCA17P, ABCA2, ABCA3, ABCA4,
ABCA5, ABCA7, ABCA8, ABCB1, ABCB10, ABCB6, ABCB8, ABCB9, ABCC10, ABCC12, ABCC13, ABCC2, ABCC3, ABCC4, ABCC5, ABCC5-AS1, ABCC9, ABCD3, ABCD4, ABCE1, ABCF1, ABCF2, ABCF2P1, ABCF3, ABCG2,
ABCG4, ABHD1, ABHD10, ABHD11, ABHD12, ABHD12B, ABHD13, ABHD14A, ABHD14A-ACY1, ABHD14B, ABHD15, ABHD16A, ABHD17B, ABHD17C, ABHD18, ABHD2, ABHD3, ABHD4, ABHD5, ABHD6, ABI2, ABITRAM, ABLIM1, ABLIM2, ABLIM3,
ABR, ABRAXAS2, ABT1, ABTB2, ABTB3, AC001226.1, AC002064.1, AC002094.2, AC002128.2, AC002310.2, AC002310.4, AC002401.3, AC002456.1, AC002470.1, AC002558.2, AC003102.1, AC003988.1, AC003991.1, AC004160.1, AC004217.1, AC004223.2, AC004233.1, AC004233.2, AC004233.3, AC004241.4,
AC004448.1, AC004466.2, AC004656.1, AC004702.1, AC004771.3, AC004771.4, AC004803.1, AC004817.3, AC004825.2, AC004832.4, AC004839.2, AC004870.4, AC004895.1, AC004908.2, AC004917.1, AC004943.1, AC004975.2, AC005013.1, AC005100.1, AC005154.4, AC005224.1, AC005225.2, AC005256.1, AC005280.1, AC005288.1,
AC005291.2, AC005323.2, AC005332.1, AC005332.4, AC005342.1, AC005392.1, AC005479.1, AC005486.1, AC005523.1, AC005540.1, AC005580.1, AC005609.5, AC005614.1, AC005696.1, AC005759.1, AC005785.1, AC005789.1, AC005823.1, AC005828.3, AC005828.4, AC005837.4, AC005901.1, AC005906.2, AC005909.1, AC005912.2,
AC005920.1, AC005921.2, AC005972.1, AC005972.3, AC005999.1, AC006026.3, AC006033.2, AC006076.1, AC006116.6, AC006157.1, AC006238.1, AC006296.1, AC006299.1, AC006305.1, AC006449.6, AC006482.1, AC006483.2, AC006504.7, AC006511.4, AC006974.1, AC006974.2, AC006994.2, AC007029.1, AC007038.2, AC007250.1,
AC007347.1, AC007375.3, AC007383.3, AC007389.5, AC007403.1, AC007405.2, AC007405.3, AC007463.1, AC007527.1, AC007563.1, AC007563.2, AC007566.1, AC007601.2, AC007656.2, AC007679.1, AC007686.3, AC007785.1, AC007879.4, AC007881.3, AC007950.2, AC007953.1, AC007996.1, AC007998.4, AC008035.1, AC008060.2,
AC008080.2, AC008083.3, AC008115.1, AC008154.2, AC008164.1, AC008277.1, AC008280.3, AC008403.3, AC008406.1, AC008406.3, AC008438.2, AC008440.3, AC008494.3, AC008522.1, AC008572.1, AC008588.1, AC008592.2, AC008622.2, AC008641.1, AC008655.2, AC008667.4, AC008676.1, AC008686.1, AC008705.2, AC008734.2,
AC008735.2, AC008738.1, AC008738.2, AC008738.3, AC008738.5, AC008750.5, AC008763.1, AC008764.5, AC008764.6, AC008764.7, AC008808.1, AC008852.1, AC008871.1, AC008875.1, AC008897.2, AC008991.1, AC009041.1, AC009061.1, AC009088.3, AC009093.4, AC009097.4, AC009108.2, AC009110.1, AC009118.2, AC009120.4,
AC009120.5, AC009126.1, AC009133.2, AC009133.4, AC009139.1, AC009152.1, AC009163.7, AC009269.5, AC009292.2, AC009309.1, AC009403.2, AC009464.1, AC009495.3, AC009560.1, AC009570.1, AC009652.1, AC009654.1, AC009656.1, AC009720.1, AC009812.1, AC009951.5, AC009961.1, AC009970.1, AC009996.1, AC010163.1,
AC010198.1, AC010201.1, AC010205.1, AC010223.1, AC010280.1, AC010319.3, AC010325.2, AC010327.5, AC010333.3, AC010486.2, AC010487.3, AC010504.1, AC010654.1, AC010729.2, AC010737.1, AC010761.2, AC010761.5, AC010761.6, AC010776.3, AC010834.1, AC010883.1, AC010907.2, AC010976.1, AC010980.1, AC010997.3,
AC010997.5, AC011352.1, AC011352.3, AC011363.1, AC011369.1, AC011445.2, AC011466.1, AC011472.3, AC011477.2, AC011498.1, AC011700.1, AC011731.1, AC011815.1, AC011933.4, AC012055.1, AC012081.1, AC012150.1, AC012213.2, AC012313.7, AC012313.9, AC012317.1, AC012355.1, AC012358.3, AC012363.1, AC012368.1,
AC012409.1, AC012435.3, AC012467.2, AC012501.2, AC012615.1, AC012676.3, AC013394.1, AC013451.2, AC013546.1, AC013549.3, AC013564.1, AC013565.3, AC013640.1, AC013726.1, AC015660.2, AC015726.2, AC015795.1, AC015802.4, AC015813.1, AC015849.2, AC015871.4, AC015878.2, AC015911.2, AC015912.1, AC015912.3,
AC015923.1, AC015961.1, AC016027.1, AC016229.1, AC016257.1, AC016405.2, AC016700.3, AC016738.1, AC016773.1, AC016813.1, AC016831.1, AC016876.3, AC016933.1, AC016957.2, AC017083.1, AC017100.1, AC018521.4, AC018653.1, AC018761.2, AC018814.1, AC018926.2, AC019131.1, AC019193.2, AC019209.1, AC019211.1,
AC019254.1, AC020656.1, AC020656.2, AC020659.2, AC020719.1, AC020743.2, AC020765.2, AC020891.1, AC020891.2, AC020910.5, AC020922.4, AC020928.2, AC020978.4, AC020980.1, AC021016.3, AC021491.1, AC021594.1, AC021678.2, AC021739.2, AC021785.1, AC021860.1, AC022001.3, AC022007.1, AC022146.2, AC022150.2,
AC022154.1, AC022182.1, AC022201.2, AC022364.1, AC022395.1, AC022441.1, AC022447.6, AC022509.3, AC022509.4, AC022511.1, AC022634.2, AC022784.2, AC022784.3, AC022916.1, AC022916.4, AC023043.4, AC023137.1, AC023389.1, AC023469.2, AC023509.3, AC023794.6, AC023906.3, AC024267.6, AC024909.1, AC025048.1,
AC025262.1, AC025265.3, AC025271.3, AC025283.2, AC025287.2, AC025370.1, AC025437.3, AC025442.1, AC025580.3, AC025754.1, AC025766.1, AC025773.1, AC026124.2, AC026191.1, AC026202.2, AC026355.2, AC026458.2, AC026462.2, AC026471.1, AC026688.2, AC026691.1, AC026719.1, AC026740.1, AC026765.2, AC026770.1,
AC026780.2, AC026803.2, AC026950.2, AC027031.1, AC027031.2, AC027243.1, AC027243.2, AC027279.2, AC027288.1, AC027338.2, AC027449.1, AC027601.3, AC027601.4, AC027644.3, AC027682.6, AC027702.1, AC027763.2, AC027801.1, AC034102.3, AC034195.1, AC034238.3, AC040904.1, AC040934.1, AC044849.1, AC048341.2,
AC051619.6, AC051619.8, AC053503.5, AC055717.2, AC055811.1, AC058791.1, AC060766.4, AC060766.6, AC060809.1, AC063962.1, AC064801.1, AC064802.1, AC064807.2, AC064807.3, AC064836.3, AC067750.1, AC067751.1, AC067930.1, AC068025.1, AC068196.1, AC068205.2, AC068295.1, AC068389.2, AC068413.1, AC068724.1,
AC068726.1, AC068790.3, AC068790.6, AC068831.6, AC068888.2, AC068987.2, AC069148.1, AC069185.1, AC069213.1, AC069234.5, AC069287.2, AC069437.1, AC072062.1, AC073046.1, AC073050.1, AC073115.1, AC073263.2, AC073283.2, AC073326.1, AC073333.1, AC073389.1, AC073476.4, AC073508.3, AC073525.1, AC073842.2,
AC073896.4, AC073964.1, AC073987.1, AC074031.1, AC074032.1, AC074044.1, AC074050.2, AC074099.1, AC074138.1, AC074194.1, AC074257.1, AC074286.1, AC078777.1, AC078802.1, AC078814.1, AC078842.2, AC078846.1, AC078850.2, AC078880.1, AC078883.2, AC078929.1, AC078962.3, AC079174.1, AC079305.1, AC079305.3,
AC079313.2, AC079322.1, AC079349.1, AC079384.1, AC079447.1, AC079610.1, AC079834.2, AC079866.2, AC079896.1, AC080013.5, AC080038.2, AC080188.1, AC082651.4, AC083843.2, AC083880.1, AC084018.1, AC084018.2, AC084082.1, AC084116.2, AC084125.1, AC084211.1, AC084365.1, AC084781.1, AC084809.1, AC084871.1,
AC084879.2, AC087190.1, AC087235.2, AC087239.1, AC087257.1, AC087277.2, AC087280.2, AC087289.5, AC087318.1, AC087388.1, AC087439.2, AC087477.5, AC087521.3, AC087565.1, AC087623.2, AC087752.3, AC087854.1, AC090125.1, AC090138.1, AC090181.2, AC090206.1, AC090229.1, AC090260.1, AC090409.1, AC090409.2,
AC090517.2, AC090527.3, AC090559.2, AC090589.2, AC090607.5, AC090630.1, AC090679.2, AC090772.2, AC090826.2, AC090844.2, AC090907.1, AC090912.1, AC090948.1, AC090952.2, AC090983.1, AC090993.1, AC091044.1, AC091059.1, AC091133.3, AC091179.1, AC091271.1, AC091564.2, AC091588.1, AC091730.1, AC091965.1,
AC091987.1, AC092119.2, AC092142.2, AC092279.1, AC092295.1, AC092336.1, AC092376.2, AC092436.3, AC092468.1, AC092484.1, AC092567.1, AC092675.1, AC092687.2, AC092720.1, AC092802.3, AC092810.3, AC092903.2, AC092916.1, AC092925.1, AC092941.2, AC092944.1, AC092954.1, AC092958.2, AC093010.2, AC093152.1,
AC093249.2, AC093503.1, AC093591.2, AC093620.1, AC093627.3, AC093627.7, AC093766.1, AC093799.1, AC093904.1, AC096536.2, AC096577.1, AC096586.1, AC096669.1, AC096920.1, AC097358.2, AC097372.2, AC097478.2, AC097478.3, AC097487.1, AC097639.1, AC097641.2, AC098484.2, AC098828.2, AC098850.2, AC098934.4,
AC099063.1, AC099343.2, AC099508.1, AC099508.2, AC099524.1, AC099676.1, AC099786.1, AC099788.1, AC099811.5, AC100778.3, AC100791.2, AC100793.2, AC100801.1, AC100814.1, AC100827.3, AC100830.2, AC100835.1, AC103702.1, AC103724.3, AC103808.1, AC103808.3, AC103809.1, AC103843.1, AC103858.2, AC103876.1,
AC103949.1, AC103952.1, AC104063.1, AC104071.1, AC104123.1, AC104187.1, AC104393.1, AC104461.1, AC104506.1, AC104521.1, AC104534.1, AC104564.3, AC104640.1, AC104662.2, AC104777.1, AC104823.1, AC104985.1, AC105020.1, AC105020.6, AC105105.1, AC105105.3, AC105137.2, AC105271.1, AC105275.1, AC105275.2,
AC105390.1, AC105935.1, AC106028.2, AC106028.4, AC106037.3, AC106053.1, AC107072.1, AC107074.1, AC107220.1, AC107294.1, AC107294.3, AC108002.1, AC108134.2, AC108142.1, AC108156.1, AC108448.1, AC108751.4, AC108863.2, AC108868.2, AC109322.1, AC109462.1, AC109464.2, AC109597.2, AC110058.1, AC110285.5,
AC110767.1, AC110769.2, AC111170.1, AC112220.2, AC112236.2, AC112242.1, AC112721.1, AC112907.1, AC112907.3, AC113331.1, AC113347.4, AC113398.2, AC113418.1, AC114401.1, AC114489.1, AC114776.1, AC114803.1, AC114928.1, AC114956.1, AC114956.3, AC116021.1, AC116035.1, AC116036.2, AC116351.2, AC116913.1,
AC117386.2, AC118553.1, AC118658.1, AC118755.1, AC118755.2, AC119427.1, AC119677.1, AC120024.1, AC120114.2, AC120498.9, AC121757.1, AC121761.2, AC121764.1, AC123595.2, AC124067.1, AC124067.4, AC124276.1, AC125494.1, AC125603.1, AC125603.3, AC125603.4, AC125613.1, AC126121.2, AC126175.2, AC126177.3,
AC126177.8, AC126407.1, AC126696.1, AC127002.2, AC128709.1, AC128709.3, AC129492.2, AC130404.1, AC130456.1, AC131212.1, AC131235.3, AC131254.2, AC132872.1, AC132872.2, AC133550.3, AC133552.5, AC134043.2, AC134312.1, AC134349.1, AC134682.1, AC134772.1, AC135048.2, AC135048.3, AC135050.4, AC135178.4,
AC136424.2, AC136475.8, AC137579.1, AC137590.2, AC137630.3, AC138028.6, AC138207.4, AC138466.1, AC138512.1, AC138932.5, AC139149.1, AC139493.2, AC139530.1, AC140481.2, AC142472.1, AC144450.1, AC144836.1, AC145124.1, AC145285.3, AC145285.6, AC147067.1, AC211433.2, AC211476.2, AC233992.1, AC233992.3,
AC239800.2, AC239868.3, AC241644.2, AC242426.2, AC242426.3, AC242988.1, AC243571.2, AC243585.2, AC243654.3, AC243829.2, AC243960.1, AC243967.3, AC244035.2, AC245014.3, AC245052.1, AC245140.2, AC245187.2, AC254629.1, AC254633.1, ACAA1, ACAA2, ACACA, ACACB, ACAD10, ACAD11,
ACAD8, ACAD9, ACADL, ACADS, ACADSB, ACADVL, ACAP3, ACAT1, ACAT2, ACBD3, ACBD4, ACBD5, ACBD7, ACCS, ACD, ACE2, ACER2, ACER3, ACHE, ACIN1, ACKR1, ACKR2, ACKR3, ACLY, ACO2,
ACOT1, ACOT11, ACOT12, ACOT13, ACOT2, ACOT4, ACOT7, ACOT8, ACOX2, ACOX3, ACP1, ACP2, ACP3, ACP6, ACRBP, ACRV1, ACSF2, ACSF3, ACSL1, ACSL3, ACSL4, ACSL6, ACSM3, ACSS1, ACSS2,
ACSS3, ACTA2, ACTB, ACTG1, ACTG1P25, ACTL6A, ACTL8, ACTMAP, ACTN1, ACTN1-DT, ACTN3, ACTN4, ACTR10, ACTR1A, ACTR1B, ACTR2, ACTR3, ACTR3B, ACTR3C, ACTR5, ACTR6, ACTR8, ACVR1, ACVR1B, ACVR1C,
ACVR2A, ACVR2B, ACVRL1, ACY1, ACY3, ACYP1, ACYP2, AD000671.3, ADA2, ADAM10, ADAM11, ADAM12, ADAM15, ADAM17, ADAM19, ADAM22, ADAM28, ADAM29, ADAMTS1, ADAMTS10, ADAMTS13, ADAMTS15, ADAMTS16-DT, ADAMTS17, ADAMTS18,
ADAMTS19, ADAMTS3, ADAMTS6, ADAMTS7P4, ADAMTS9, ADAMTSL4, ADAP1, ADAP2, ADAR, ADARB1, ADARB2, ADAT1, ADAT2, ADAT3, ADCK1, ADCK5, ADCY10, ADCY3, ADCY7, ADD1, ADD3, ADD3-AS1, ADGB, ADGRA3, ADGRB2,
ADGRB3, ADGRF3, ADGRF4, ADGRG1, ADGRG6, ADGRG7, ADGRL1, ADGRL1-AS1, ADGRL2, ADGRL3, ADGRV1, ADH1B, ADH4, ADH5, ADH5P3, ADH6, ADH7, ADHFE1, ADI1, ADIPOR1, ADIPOR2, ADISSP, ADK, ADNP, ADNP-AS1,
ADNP2, ADO, ADORA1, ADPGK, ADPRH, ADPRHL1, ADPRS, ADRA1A, ADRA1D, ADRA2A, ADRB1, ADRM1, ADSL, ADSS1, ADSS2, ADTRP, AEBP2, AEN, AF111167.1, AF121898.1, AF129075.2, AF131216.4, AF213884.3, AF230666.2, AF233439.2,
AF287957.1, AFDN, AFF1, AFF3, AFF4, AFF4-DT, AFG1L, AFG2A, AFG2B, AFG3L1P, AFMID, AFP, AFTPH, AGA, AGA-DT, AGAP1-IT1, AGAP2-AS1, AGAP3, AGBL1, AGBL3, AGBL5, AGBL5-AS1, AGFG1, AGFG2, AGGF1,
AGK, AGK-DT, AGL, AGMAT, AGO1, AGO2, AGPAT1, AGPAT3, AGPAT5, AGPS-DT, AGR2, AGTPBP1, AGTR1, AGXT, AHCTF1, AHCY, AHCYL1, AHCYL2, AHDC1, AHI1, AHI1-DT, AHNAK, AHR, AHRR, AHSA1,
AHSA2P, AIDA, AIF1L, AIFM1, AIFM2, AIG1, AIMP1, AIMP2, AIP, AIRIM, AJ009632.2, AJAP1, AJUBA, AK1, AK2, AK4, AK6, AK7, AK9, AKAP1, AKAP1-DT, AKAP10, AKAP11, AKAP13, AKAP19,
AKAP2, AKAP3, AKAP6, AKAP7, AKAP8L, AKAP9, AKIRIN1, AKIRIN2, AKR1A1, AKR1B10, AKR1B15, AKR1C1, AKR1C3, AKR1C7P, AKR1C8, AKR1E2, AKR7A2, AKT1S1, AKT2, AKT3, AKTIP, AL008636.1, AL020996.1, AL020996.3, AL021578.1,
AL021878.2, AL022313.2, AL022318.1, AL023803.3, AL023806.1, AL023881.1, AL031123.2, AL031432.3, AL031658.2, AL031665.2, AL031773.1, AL031775.1, AL033381.1, AL033384.1, AL034349.1, AL034397.2, AL034428.1, AL034548.1, AL035420.3, AL035425.2, AL035658.1, AL035701.1, AL049539.1, AL049552.1, AL049597.2,
AL049612.1, AL049775.2, AL049780.2, AL049794.2, AL049833.2, AL049840.4, AL050403.2, AL078587.1, AL080276.2, AL096814.1, AL096828.3, AL109614.1, AL109811.4, AL109933.1, AL109945.1, AL109976.1, AL110115.2, AL117335.1, AL117341.1, AL117378.1, AL117379.1, AL118505.1, AL118508.2, AL118522.1, AL118558.3,
AL121652.1, AL121672.3, AL121790.2, AL121820.2, AL121890.5, AL121906.1, AL121917.2, AL121929.1, AL121985.1, AL121988.1, AL122008.1, AL132857.1, AL133297.1, AL133299.1, AL133396.2, AL133551.1, AL135818.2, AL135902.2, AL135905.1, AL135960.1, AL135999.3, AL136131.3, AL136141.1, AL136172.1, AL136295.7,
AL136298.1, AL136301.1, AL136309.4, AL136376.1, AL136418.1, AL136460.1, AL136501.1, AL136964.1, AL137009.1, AL137024.1, AL137060.3, AL137802.2, AL137856.1, AL138760.1, AL138762.1, AL138831.1, AL138831.2, AL138885.2, AL138899.1, AL138957.1, AL138966.2, AL138995.1, AL139035.1, AL139099.1, AL139099.4,
AL139120.1, AL139123.1, AL139246.4, AL139317.3, AL139350.1, AL139384.2, AL139412.1, AL157392.4, AL157400.3, AL157400.5, AL157813.1, AL157904.1, AL158042.1, AL158069.1, AL158147.1, AL158151.3, AL158152.2, AL158163.1, AL158211.3, AL158834.2, AL158835.2, AL158847.1, AL160006.1, AL160271.2, AL160286.3,
AL160291.1, AL160408.4, AL160411.1, AL161638.2, AL161729.1, AL161729.4, AL161756.1, AL161757.5, AL161937.1, AL161938.1, AL162171.1, AL162231.2, AL162258.2, AL162386.2, AL162431.1, AL162464.1, AL162511.1, AL162595.2, AL162726.1, AL163953.1, AL352984.1, AL353581.1, AL353622.2, AL353708.1, AL353708.3,
AL353747.2, AL353771.1, AL353801.1, AL353801.3, AL353803.4, AL354707.1, AL354824.1, AL354836.1, AL354861.3, AL354892.1, AL355001.2, AL355075.3, AL355297.2, AL355490.2, AL355581.1, AL355596.1, AL355870.1, AL356019.1, AL356133.2, AL356310.1, AL356488.2, AL356652.1, AL356740.3, AL356859.1, AL356966.1,
AL357033.3, AL357078.1, AL357127.1, AL357140.2, AL358115.1, AL358215.2, AL358472.3, AL358472.4, AL358473.1, AL358790.1, AL358933.1, AL359182.1, AL359232.1, AL359397.1, AL359502.1, AL359710.1, AL359711.2, AL359752.1, AL359792.1, AL359878.1, AL360012.1, AL360091.2, AL360169.1, AL360181.4, AL360182.2,
AL360268.2, AL365205.3, AL365356.4, AL365436.2, AL390037.1, AL390294.1, AL391069.3, AL391262.1, AL391863.2, AL392023.1, AL392046.1, AL392086.1, AL392089.1, AL392172.1, AL442128.2, AL445218.1, AL445248.1, AL445288.1, AL445645.1, AL450344.3, AL450992.1, AL451007.2, AL451069.2, AL451085.1, AL451105.2,
AL499627.1, AL512283.1, AL512506.1, AL512598.1, AL512604.3, AL512649.2, AL512652.1, AL513211.1, AL513304.1, AL513324.1, AL583722.1, AL583839.1, AL589642.2, AL589745.2, AL589843.1, AL590133.1, AL590302.1, AL590609.3, AL590714.1, AL590787.1, AL591167.1, AL591742.2, AL592114.3, AL592182.1, AL592295.4,
AL592431.1, AL592494.2, AL596087.3, AL596094.1, AL596247.1, AL603832.1, AL603840.1, AL606537.1, AL627171.1, AL645939.4, AL645941.1, AL662844.4, AL670729.2, AL683887.1, AL691403.2, AL691482.3, AL713851.2, AL731533.1, AL731577.1, AL731577.2, AL732314.6, AL928596.1, ALAD, ALAS1, ALCAM,
ALDH16A1, ALDH18A1, ALDH1A1, ALDH1A2, ALDH1A3, ALDH1A3-AS1, ALDH1B1, ALDH2, ALDH3A1, ALDH3A2, ALDH3B1, ALDH3B2, ALDH4A1, ALDH6A1, ALDH7A1, ALDH7A1P1, ALDH9A1, ALDOA, ALDOC, ALG1, ALG10, ALG10B, ALG11, ALG13, ALG14,
ALG1L1P, ALG1L3P, ALG1L5P, ALG1L9P, ALG2, ALG3, ALG5, ALG6, ALG8, ALG9, ALKAL2, ALKBH1, ALKBH2, ALKBH3, ALKBH3-AS1, ALKBH5, ALKBH7, ALMS1, ALOX12B, ALOX12P2, ALOX15P2, ALOX5AP, ALOXE3, ALPK2, ALPK2-AS1,
ALS2, ALYREF, AMACR, AMBN, AMBRA1, AMD1, AMDHD1, AMER1, AMFR, AMHR2, AMIGO1, AMIGO2, AMMECR1, AMN1, AMN1-AS1, AMOT, AMOTL1, AMOTL2, AMPD2, AMPD3, AMZ2, AMZ2P1, ANAPC1, ANAPC10, ANAPC11,
ANAPC13, ANAPC15, ANAPC2, ANAPC4, ANAPC5, ANAPC7, ANG, ANGEL1, ANGEL2, ANGPT2, ANGPTL6, ANGPTL8, ANK1, ANK2, ANK2-AS1, ANK3, ANKAR, ANKDD1A, ANKDD1B, ANKEF1, ANKFN1, ANKH, ANKHD1, ANKHD1-EIF4EBP3, ANKIB1,
ANKLE2, ANKMY1, ANKRA2, ANKRD1, ANKRD10, ANKRD11, ANKRD11-AS2, ANKRD13A, ANKRD13B, ANKRD13C, ANKRD13C-DT, ANKRD13D, ANKRD17, ANKRD17-DT, ANKRD19P, ANKRD20A11P, ANKRD20A18P, ANKRD20A5P, ANKRD22, ANKRD23, ANKRD24, ANKRD26, ANKRD27, ANKRD29, ANKRD31,
ANKRD34A, ANKRD35, ANKRD36, ANKRD37, ANKRD39, ANKRD40, ANKRD40CL, ANKRD42, ANKRD42-DT, ANKRD44, ANKRD46, ANKRD49, ANKRD50, ANKRD52, ANKRD53, ANKRD54, ANKRD6, ANKRD63, ANKRD7, ANKRD9, ANKS1A, ANKS1B, ANKS3, ANKS6, ANKUB1,
ANKZF1, ANLN, ANO1, ANO10, ANO2, ANO6, ANO7, ANO8, ANO9, ANP32A, ANP32B, ANP32E, ANPEP, ANTKMT, ANTXR1, ANTXR2, ANXA1, ANXA10, ANXA11, ANXA13, ANXA2, ANXA2R, ANXA2R-AS1, ANXA3, ANXA4,
ANXA5, ANXA6, ANXA7, ANXA9, AOAH, AOC1, AOC4P, AOPEP, AOX1, AOX2P, AP000146.1, AP000282.1, AP000347.2, AP000424.2, AP000431.2, AP000474.1, AP000692.2, AP000755.2, AP000769.2, AP000781.1, AP000821.1, AP000842.1, AP000864.1, AP000879.1, AP000879.2,
AP000892.1, AP000911.1, AP000915.1, AP000944.1, AP000997.3, AP001007.3, AP001021.3, AP001062.2, AP001065.2, AP001107.3, AP001107.5, AP001160.3, AP001178.1, AP001266.1, AP001267.1, AP001267.2, AP001267.4, AP001412.1, AP001453.1, AP001469.1, AP001496.2, AP001599.1, AP001625.1, AP001652.1, AP001880.2,
AP001893.3, AP001922.3, AP002383.2, AP002433.1, AP002439.1, AP002478.2, AP002770.1, AP002802.1, AP002856.2, AP003031.1, AP003064.2, AP003066.1, AP003068.1, AP003117.2, AP003119.1, AP003119.3, AP003171.1, AP003174.1, AP003174.2, AP003419.3, AP003472.2, AP003498.1, AP003501.1, AP003555.2, AP003680.1,
AP003715.1, AP004609.3, AP005137.2, AP005202.1, AP005264.1, AP005329.3, AP005432.1, AP005432.2, AP006287.2, AP006621.1, AP006623.1, AP1AR, AP1G1, AP1M1, AP1S1, AP1S2, AP1S3, AP2A2, AP2B1, AP2S1, AP3B1, AP3B2, AP3D1, AP3M1, AP3M2,
AP3S1, AP3S2, AP4B1, AP4E1, AP4M1, AP4S1, AP5M1, AP5S1, APAF1, APBA1, APBB1, APBB1IP, APBB2, APBB3, APC, APCDD1, APCDD1L-DT, APEH, APELA, APEX1, APEX2, APH1A, APH1B, API5, APIP,
APLNR, APLP2, APMAP, APOA1, APOA2, APOB, APOBEC2, APOBEC3B, APOBEC3B-AS1, APOBEC3C, APOBEC3D, APOBEC3F, APOBEC3G, APOC1, APOC1P1, APOC3, APOD, APOE, APOH, APOL2, APOL3, APOLD1, APOO, APOOL, APP,
APP-DT, APPL1, APPL2, APRT, APTR, APTX, AQP10, AQP3, AQP5, AQP5-AS1, AQP8, AQR, AR, ARAP1, ARAP2, ARAP3, ARB2A, AREG, AREL1, ARF1, ARF3, ARF4, ARF5, ARF6, ARFGAP3,
ARFGEF1, ARFGEF1-DT, ARFGEF2, ARFGEF3, ARFIP1, ARFIP2, ARFRP1, ARGLU1, ARHGAP1, ARHGAP10, ARHGAP11A, ARHGAP11B-DT, ARHGAP12, ARHGAP15, ARHGAP18, ARHGAP20, ARHGAP21, ARHGAP22, ARHGAP23, ARHGAP24, ARHGAP25, ARHGAP26, ARHGAP27, ARHGAP27P1-BPTFP1-KPNA2P3, ARHGAP28,
ARHGAP29, ARHGAP29-AS1, ARHGAP31, ARHGAP31-AS1, ARHGAP32, ARHGAP40, ARHGAP42, ARHGAP42-AS1, ARHGAP44, ARHGAP44-AS1, ARHGAP45, ARHGAP5, ARHGAP8, ARHGAP9, ARHGDIB, ARHGEF1, ARHGEF10L, ARHGEF11, ARHGEF12, ARHGEF15, ARHGEF16, ARHGEF17, ARHGEF17-AS1, ARHGEF18, ARHGEF19,
ARHGEF2, ARHGEF25, ARHGEF26, ARHGEF26-AS1, ARHGEF28, ARHGEF3, ARHGEF38, ARHGEF39, ARHGEF4, ARHGEF7, ARHGEF9, ARID1A, ARID1B, ARID2, ARID3A, ARID3B, ARID4A, ARID4B, ARID5A, ARID5B, ARIH1, ARIH2, ARK2C, ARK2N, ARL1,
ARL13A, ARL13B, ARL14, ARL15, ARL2BP, ARL3, ARL4A, ARL4C, ARL4D, ARL5A, ARL5B, ARL6, ARL6IP1, ARL6IP4, ARL6IP5, ARL6IP6, ARL8B, ARLN, ARMC1, ARMC10, ARMC2, ARMC5, ARMC6, ARMC7, ARMC8,
ARMC9, ARMCX5, ARMCX5-GPRASP2, ARMCX6, ARMH1, ARMH4, ARNT, ARNT2, ARPC1A, ARPC1B, ARPC3, ARPC4, ARPC4-TTLL3, ARPC5, ARPC5L, ARPIN, ARPIN-AP3S2, ARPP19, ARPP21, ARPP21-AS1, ARR3, ARRB1, ARRDC1, ARRDC2, ARRDC3,
ARRDC4, ARSB, ARSD, ARSG, ARSJ, ARSK, ART3, ART4, ART5, ARTN, ARV1, ASAH1, ASAH2B, ASAP1, ASAP2, ASAP3, ASB1, ASB15-AS1, ASB16-AS1, ASB6, ASB7, ASB9, ASCC1, ASCC2, ASCC3,
ASF1A, ASF1B, ASH1L, ASH2L, ASIC1, ASIC2, ASIC4, ASL, ASMER1, ASNS, ASNSD1, ASNSP3, ASPG, ASPH, ASPHD1, ASPM, ASPSCR1, ASRGL1, ASTE1, ASTN1, ASTN2, ASXL1, ASXL2, ASXL3, ATAD1,
ATAD2, ATAD2B, ATAD3A, ATAD3B, ATAD5, ATAT1, ATE1, ATF1, ATF3, ATF4, ATF5, ATF6, ATF6-DT, ATF6B, ATF7-NPFF, ATF7IP, ATF7IP2, ATG10, ATG101, ATG12, ATG13, ATG14, ATG16L1, ATG16L2, ATG2A,
ATG4B, ATG4C, ATG4D, ATG5, ATG7, ATG9A, ATG9B, ATIC, ATL1, ATL2, ATL3, ATM, ATMIN, ATN1, ATOH1, ATOH8, ATOSA, ATOSB, ATOX1, ATP10B, ATP10D, ATP11A, ATP11B, ATP12A, ATP13A1,
ATP13A3, ATP13A4, ATP13A5, ATP1A1, ATP1A1-AS1, ATP1A3, ATP1A4, ATP1B1, ATP1B2, ATP1B3, ATP23, ATP2A2, ATP2A3, ATP2B1, ATP2B1-AS1, ATP2B4, ATP2C1, ATP5F1A, ATP5F1B, ATP5F1D, ATP5F1E, ATP5MC1, ATP5MC2, ATP5MC3, ATP5ME,
ATP5MF, ATP5MF-PTCD1, ATP5MG, ATP5MJ, ATP5MK, ATP5PB, ATP5PD, ATP5PF, ATP6AP2, ATP6V0A1, ATP6V0B, ATP6V0C, ATP6V0D1, ATP6V0D1-DT, ATP6V0D2, ATP6V0E1, ATP6V0E2, ATP6V1B1-AS1, ATP6V1B2, ATP6V1C1, ATP6V1D, ATP6V1E1, ATP6V1E2, ATP6V1F, ATP6V1G1,
ATP6V1G2, ATP6V1G2-DDX39B, ATP6V1G3, ATP6V1H, ATP7A, ATP7B, ATP8A1, ATP8A2, ATP8B1, ATP8B1-AS1, ATP8B2, ATP8B4, ATP9A, ATP9B, ATPAF1, ATPAF2, ATPSCKMT, ATR, ATRAID, ATRN, ATRNL1, ATRX, ATXN1, ATXN10, ATXN2,
ATXN2L, ATXN3, ATXN7, ATXN7L1, ATXN7L3, ATXN7L3B, AUP1, AURKA, AURKAIP1, AURKB, AUTS2, AVEN, AVIL, AVL9, AVP, AVPI1, AVPR1B, AVPR1B-DT, AXDND1, AXIN2, AXL, AZI2, AZIN1, AZIN2, B2M,
B3GALNT1, B3GALNT2, B3GALT1-AS1, B3GALT4, B3GALT6, B3GALT9, B3GAT1, B3GAT3, B3GLCT, B3GNT2, B3GNT3, B3GNT5, B3GNT8, B4GALNT1, B4GALNT3, B4GALT1, B4GALT3, B4GALT4, B4GALT5, B4GALT6, B4GALT7, B4GAT1, B4GAT1-DT, B9D1, BAALC,
BABAM2, BACE1-AS, BACE2, BACH2, BAD, BAG1, BAG2, BAG3, BAG4, BAG5, BAG6, BAHCC1, BAHD1, BAIAP2, BAIAP2L1, BAIAP2L2, BAK1, BAMBI, BANF1, BANF2, BANK1, BANP, BARD1, BARX2, BATF,
BATF3, BAX, BAZ1A, BAZ1A-AS1, BAZ1B, BAZ2A, BAZ2B, BAZ2B-AS1, BBC3, BBIP1, BBLN, BBOF1, BBOX1, BBS1, BBS10, BBS2, BBS4, BBS5, BBS7, BBS9, BBX, BCAN-AS2, BCAP29, BCAR1, BCAR3,
BCAS1, BCAS2, BCAS3, BCAS4, BCAT1, BCAT2, BCCIP, BCDIN3D, BCDIN3D-AS1, BCKDHA, BCKDHB, BCKDK, BCL10, BCL11A, BCL11B, BCL2, BCL2L1, BCL2L11, BCL2L12, BCL2L13, BCL2L14, BCL2L15, BCL2L2, BCL2L2-PABPN1, BCL3,
BCL6, BCL7A, BCL7B, BCL7C, BCL9, BCL9L, BCLAF1, BCO1, BCO2, BCR, BCS1L, BDH1, BDKRB2, BDNF, BDNF-AS, BDP1, BEAN1, BEAN1-AS1, BECN1, BEND3, BEND4, BEND6, BEST1, BET1, BET1L,
BFAR, BFSP1, BFSP2-AS1, BHLHE22, BHLHE40, BHLHE40-AS1, BHLHE41, BHMT, BICC1, BICD2, BICDL1, BICRA, BICRA-AS2, BICRAL, BIN1, BIN3, BIRC2, BIRC3, BIRC5, BIRC6, BIVM, BKGD, BLCAP, BLM, BLOC1S1,
BLOC1S4, BLOC1S5, BLOC1S5-TXNDC5, BLOC1S6, BLTP1, BLTP2, BLTP3A, BLTP3B-DT, BLVRA, BLVRB, BLZF1, BMERB1, BMF, BMI1, BMP1, BMP10, BMP2, BMP2K, BMP4, BMP5, BMP7, BMPER, BMPR1A, BMPR1B, BMPR2,
BMS1, BMS1P1, BMS1P4, BMS1P4-AGAP5, BNC2, BNC2-AS1, BNIP1, BNIP2, BNIP3L, BNIP3P25, BNIP5, BOD1, BOD1L1, BOLA1, BOLA3, BOLA3-DT, BOP1, BORA, BORCS5, BORCS7, BORCS8, BPGM, BPHL, BPIFA1, BPIFB1,
BPIFB3, BPIFC, BPNT1, BPNT2, BPTF, BRAF, BRAP, BRAT1, BRCA1, BRCA2, BRCC3, BRD2, BRD3OS, BRD4, BRD7, BRD8, BRD9, BRDT, BRF1, BRF2, BRI3, BRI3BP, BRICD5, BRINP2, BRINP3,
BRINP3-DT, BRIP1, BRIX1, BRK1, BRMS1, BROX, BRPF1, BRPF3, BRSK1, BRSK2, BRWD1, BRWD3, BSCL2, BSDC1, BSG, BSPRY, BST1, BTBD1, BTBD10, BTBD19, BTBD3, BTBD8, BTBD9, BTC, BTD,
BTF3, BTG1, BTG2, BTG2-DT, BTG3-AS1, BTK, BTN2A2, BTN2A3P, BTN3A3, BTNL12P, BTNL8, BTNL9, BTRC, BUB1, BUB1B, BUD13, BUD13-DT, BUD23, BUD31, BUD31P1, BX284668.6, BX322234.2, BX323046.1, BX470209.1, BYSL,
BZW1, BZW1-AS1, BZW2, C10orf143, C10orf53, C10orf67, C10orf88, C10orf88B, C10orf95-AS1, C11orf21, C11orf52, C11orf58, C11orf65, C11orf68, C11orf71, C11orf91, C11orf98, C12orf43, C12orf57, C12orf60, C12orf74, C12orf75, C12orf76, C14orf119, C14orf39,
C14orf93, C15orf40, C15orf61, C16orf46, C16orf95, C16orf95-DT, C17orf67, C17orf75, C18orf15, C18orf32, C18orf54, C19orf12, C19orf25, C19orf33, C19orf38, C19orf44, C19orf48P, C19orf53, C19orf81, C1D, C1GALT1, C1GALT1C1L, C1orf105, C1orf116, C1orf141,
C1orf167, C1orf174, C1orf185, C1orf198, C1orf21, C1orf21-DT, C1orf210, C1orf216, C1orf226, C1orf232, C1orf35, C1orf50, C1orf52, C1orf53, C1orf56, C1orf74, C1orf87, C1QBP, C1QL4, C1QTNF1, C1QTNF1-AS1, C1QTNF6, C1QTNF8, C1RL, C1RL-AS1,
C2-AS1, C20orf141, C20orf204, C20orf96, C21orf58, C21orf91, C22orf23, C22orf31, C22orf46P, C2CD2, C2CD2L, C2CD3, C2CD4A, C2CD5, C2orf15, C2orf42, C2orf69, C2orf72, C2orf76, C2orf80, C2orf92, C3, C3orf38, C3orf52, C3orf62,
C3orf86P, C4BPB, C4orf33, C4orf36, C4orf46, C4orf51, C5, C5AR1, C5orf15, C5orf22, C5orf24, C5orf34, C5orf47, C5orf63, C6orf120, C6orf132, C6orf136, C6orf141, C6orf163, C6orf47, C6orf52, C6orf62, C6orf89, C7orf25, C7orf33,
C8G, C8orf34, C8orf58, C8orf76, C8orf82, C9, C9orf152, C9orf40, C9orf43, C9orf72, C9orf78, C9orf85, CA11, CA12, CA13, CA14, CA2, CA5B, CA5BP1, CA8, CAAP1, CAB39, CAB39L, CABCOCO1, CABIN1,
CABLES1, CABLES2, CABP1, CABP1-DT, CABYR, CACFD1, CACHD1, CACNA1A, CACNA1D, CACNA1E, CACNA2D1, CACNA2D4, CACNB2, CACNB3, CACNB4, CACNG2, CACUL1, CACYBP, CAD, CADM1, CADM4, CADPS, CADPS2, CAGE1, CALB1,
CALCB, CALCOCO1, CALCOCO2, CALCRL, CALD1, CALHM4, CALHM5, CALHM6, CALM1, CALM2, CALM3, CALN1, CALR3, CALU, CAMK2D, CAMK2N2, CAMKK2, CAMKMT, CAMLG, CAMSAP1, CAMSAP2, CAMTA2, CAND1, CANT1, CANX,
CAP1, CAP1P2, CAPG, CAPN1, CAPN1-AS1, CAPN10, CAPN10-DT, CAPN13, CAPN14, CAPN15, CAPN2, CAPN5, CAPN6, CAPN7, CAPN8, CAPN9-AS1, CAPNS1, CAPRIN1, CAPRIN2, CAPS2, CAPZA1, CAPZA2, CAPZB, CARD10, CARD11,
CARD14, CARD19, CARD6, CARD8, CARF, CARHSP1, CARM1, CARMIL1, CARMIL3, CARNS1, CARS1, CARS2, CASC11, CASC18, CASC2, CASC3, CASK, CASKIN2, CASP1, CASP10, CASP2, CASP3, CASP4, CASP5, CASP6,
CASP7, CASP8, CASP8AP2, CASP9, CAST, CASTOR3P, CASZ1, CAT, CATIP-AS1, CATSPER2P1, CATSPERB, CATSPERE, CATSPERG, CAV1, CAV2, CAV2-DT, CAVIN3, CBFA2T2, CBFB, CBL, CBLB, CBLC, CBLIF, CBLL1, CBLL1-AS1,
CBLN1, CBLN3, CBR3-AS1, CBR4, CBX1, CBX3, CBX3P2, CBX5, CBX6, CC2D2A, CC2D2B, CCAR2, CCBE1, CCDC102B, CCDC107, CCDC112, CCDC117, CCDC12, CCDC121, CCDC122, CCDC124, CCDC125, CCDC126, CCDC127, CCDC13,
CCDC136, CCDC14, CCDC141, CCDC142, CCDC149, CCDC15, CCDC150, CCDC159, CCDC162P, CCDC163, CCDC166, CCDC167, CCDC169, CCDC169-SOHLH2, CCDC171, CCDC174, CCDC175, CCDC177, CCDC18, CCDC183, CCDC191, CCDC192, CCDC194, CCDC196, CCDC198,
CCDC24, CCDC25, CCDC3, CCDC30, CCDC32, CCDC33, CCDC34, CCDC38, CCDC39-AS1, CCDC40, CCDC43, CCDC47, CCDC50, CCDC51, CCDC57, CCDC59, CCDC6, CCDC60, CCDC61, CCDC63, CCDC66, CCDC68, CCDC7, CCDC77, CCDC78,
CCDC82, CCDC83, CCDC85A, CCDC85C, CCDC86, CCDC86P2, CCDC87, CCDC88A, CCDC88B, CCDC90B, CCDC91, CCDC92, CCDC92B, CCDC93, CCDC97, CCDC9B, CCHCR1, CCKBR, CCL15, CCL2, CCL27, CCL3-AS1, CCL8, CCM2, CCM2L,
CCN1, CCN2, CCN3, CCN4, CCN5, CCN6, CCNA2, CCNB1IP1, CCNB2, CCNB3, CCNC, CCND1, CCND2, CCND3, CCNDBP1, CCNE1, CCNF, CCNG1, CCNG2, CCNH, CCNI, CCNJ, CCNJL, CCNK, CCNL1,
CCNO, CCNO-DT, CCNP, CCNT1, CCNT2, CCNY, CCNYL1, CCP110, CCPG1, CCR1, CCR5AS, CCR6, CCR7, CCRL2, CCS, CCSAP, CCSER1, CCSER2, CCT2, CCT3, CCT4, CCT5, CCT5P2, CCT6A, CCT6B

Factor: GATA6 (GATA binding protein 6)
